abnormal pancreatic alpha cell morphology
Mus musculus, Mouse Genome Informatics, Mammalian Phenotype annotations of single-gene genotypes

any structural anomaly of the cells of the pancreas that secrete glucagon

Identifier: MP:0005216
Synonyms: abnormal glucagon-secreting cell; abnormal pancreatic A cell; abnormal pancreatic alpha cells
Parent terms: is a abnormal pancreatic islet morphology
Child terms with annotated genes: abnormal pancreatic alpha cell differentiation (4); abnormal pancreatic alpha cell number (34); abnormal pancreatic alpha cell mass (8)

Genes whose perturbation gives this phenotype (11):
- Tle3 (transducin-like enhancer of split 3): Tle3<tm1Jcc>/Tle3<tm1Jcc> PMID:22434868
- Gcg (glucagon): Gcg<tm1Yhys>/Gcg<tm1Yhys> PMID:19819987
- Pcsk2 (proprotein convertase subtilisin/kexin type 2): Pcsk2<tm1Dfs>/Pcsk2<tm1Dfs> PMID:24456331
- Gcgr (glucagon receptor): Gcgr<tm1Jcp>/Gcgr<tm1Jcp> PMID:21853126; Gcgr<tm1Mjch>/Gcgr<tm1Mjch> PMID:28591637; Gcgr<em2Smoc>/Gcgr<em2Smoc> PMID:32677665
- Slc38a5 (solute carrier family 38, member 5): Slc38a5<tm1(KOMP)Vlcg>/Slc38a5<tm1(KOMP)Vlcg> PMID:28591637
- Dnajb9 (DnaJ heat shock protein family (Hsp40) member B9): Dnajb9<Gt(KST256)Byg>/Dnajb9<Gt(KST256)Byg> PMID:24336520
- Hadh (hydroxyacyl-Coenzyme A dehydrogenase): Hadh<tm1Csta>/Hadh<tm1Csta> PMID:20670938
- Neurog3 (neurogenin 3): Neurog3<tm1(EGFP)Khk>/Neurog3<tm1(EGFP)Khk> PMID:12080087
- Sstr5 (somatostatin receptor 5): Sstr5<tm1Fcb>/Sstr5<tm1Fcb> PMID:12035032
- Ins2 (insulin II): Ins2<Akita>/Ins2<Akita> PMID:9593767
- Eif2ak3 (eukaryotic translation initiation factor 2 alpha kinase 3): Eif2ak3<tm1Drc>/Eif2ak3<tm1Drc> PMID:11997520

Further genes annotated to more specific terms (34):
- Aldh1b1 (aldehyde dehydrogenase 1 family, member B1)
- Aqp7 (aquaporin 7)
- Arx (aristaless related homeobox)
- Betalinc1
- Cacna1d (calcium channel, voltage-dependent, L type, alpha 1D subunit)
- Cacna1e (calcium channel, voltage-dependent, R type, alpha 1E subunit)
- Dach1 (dachshund family transcription factor 1)
- Fah (fumarylacetoacetate hydrolase)
- G6pc3 (glucose 6 phosphatase, catalytic, 3)
- Gdf11 (growth differentiation factor 11)
- Glis3 (GLIS family zinc finger 3)
- Gls2 (glutaminase 2 (liver, mitochondrial))
- Il6 (interleukin 6)
- Insm1 (insulinoma-associated 1)
- Isl1 (ISL1 transcription factor, LIM/homeodomain)
- Kcnh6 (potassium voltage-gated channel, subfamily H (eag-related), member 6)
- Lepr (leptin receptor)
- Mir375 (microRNA 375)
- Neurod1 (neurogenic differentiation 1)
- Nkx2-2 (NK2 homeobox 2)
- Onecut1 (one cut domain, family member 1)
- Pax6 (paired box 6)
- Pdx1 (pancreatic and duodenal homeobox 1)
- Ptf1a (pancreas specific transcription factor, 1a)
- Rapgef3 (Rap guanine nucleotide exchange factor (GEF) 3)
- Rims2 (regulating synaptic membrane exocytosis 2)
- Ripply3 (ripply transcriptional repressor 3)
- Sec23b (SEC23 homolog B, COPII coat complex component)
- Sec61a1 (SEC61 translocon subunit alpha 1)
- Sel1l (sel-1 suppressor of lin-12-like (C. elegans))
- Slc2a2 (solute carrier family 2 (facilitated glucose transporter), member 2)
- Sox9 (SRY (sex determining region Y)-box 9)
- Tsc22d3 (TSC22 domain family, member 3)
- Zfp800 (zinc finger protein 800)
